# axonemal B tubule inner sheath

Organism: Gallus gallus
Source: Gene Ontology annotations
Aspect: cellular component
Evidence codes: IEA electronic annotation

A structural network of microtubule inner proteins (MIPs) located inside the lumen of the B tubule of the axonemal microtubule doublet that helps stabilize the B tubule.

Genes annotated directly (3):
- CFAP45 (cilia and flagella associated protein 45): is active in, IEA
- CFAP77 (cilia and flagella associated protein 77): is active in, IEA
- ENKUR (enkurin, TRPC channel interacting protein): is active in, IEA

Identifier: GO:0160112
Parent terms: is a cellular anatomical structure; part of A axonemal microtubule; part of axonemal microtubule doublet inner sheath
